Organism: Caenorhabditis elegans
Source: WormEnrichr library Coexpression Predicted GO Biological Process 2018
Set type: genes predicted for the term from their co-expression with genes already linked to it

Genes (200):
atf-2, col-121, elks-1, gid-2, rpm-1, hmr-1, unc-70, aat-3, qui-1, pac-1, jph-1, sdn-1, F14B4.1, R09E10.5, hda-4, mig-15, lad-2, acy-1, sad-1, unc-9, asd-2, mapk-15, nab-1, cfi-1, lrch-1,
cwn-1, let-526, unc-16, unc-115, lin-59, aqp-2, pag-3, madd-4, ptp-3, cmk-1, dgk-1, nhr-3, afd-1, uig-1, che-3, jmjd-3.1, clec-78, dyf-2, unc-86, nsy-1, ced-11, eya-1, mab-20, bug-1, ccb-1,
unc-10, unc-13, snf-1, ajm-1, gap-2, sup-37, sma-1, magi-1, syd-2, hlh-30, daf-19, cnt-2, zfh-2, cwn-2, unc-83, plc-1, syg-2, frm-3, chd-3, dlg-1, lgc-39, vab-3, slt-1, apl-1, cpna-5,
egl-2, dpy-22, ten-1, atgp-1, unc-53, egl-46, unc-104, syd-1, grdn-1, rrc-1, crb-1, mec-8, syg-1, lin-14, klc-2, unc-6, dpy-23, unc-36, col-99, cdh-3, set-16, dsh-1, unc-73, unc-14, lgl-1,
sol-1, dgn-1, F43B10.1, unc-80, cfz-2, lin-17, spc-1, jac-1, unc-5, ptrn-1, ceh-6, rhgf-2, unc-44, fmi-1, Y67D8C.9, pha-4, zoo-1, F47G4.4, dyn-1, shn-1, kpc-1, cbp-1, unc-2, ftt-2, coh-1,
che-12, daf-3, slo-1, plx-2, cam-1, apa-2, zfp-1, unc-112, exc-7, ccep-290, ttx-1, stn-1, gpb-1, tol-1, ceh-48, hbl-1, lim-4, B0198.3, aex-3, hst-3.2, unc-3, unc-51, glr-1, unc-18, C17H11.6,
che-2, ceh-20, unc-41, F10E7.9, alg-1, gei-4, madd-2, jnk-1, hlb-1, sup-12, efn-4, dyf-19, lam-2, sma-9, lrk-1, ddr-1, dep-1, egl-19, egl-30, unc-33, bicd-1, frm-2, lin-10, zag-1, twk-11,
nsy-4, kal-1, ldb-1, gbb-1, efn-2, cls-3, sqt-3, mig-6, dys-1, tln-1, myrf-2, dpy-27, sup-26, pros-1, toca-1, marc-4, unc-79, sax-3, col-76, rho-1, dpy-17, sec-16A.2, ebax-1, mig-10, tub-2

Set: synapse assembly (GO:0007416)
